Gene set: Water Stress
Species: Homo sapiens
Database: Harmonizome dataset DisGeNET Gene-Disease Associations
Link: https://www.disgenet.org/browser/0/1/0/C1136135
Set type: disease
Association: gene-disease associations curated from genetic association studies
Measurement: genetic association by data aggregation from genome-wide association and other genetic association studies

Genes (17):
APRT, AVP, CAT, ELAVL2, ERF, GLB1, GSR, LPAR1, MFAP1, MYB, NLRP1, OAT, PAEP, SOD1, TPSG1, TXN, XK
